microRNA set: CUGCUGG
Species: Homo sapiens
Database: miEAA, miRBase Seed family mature

microRNAs (1):
- hsa-miR-3692-5p
